Phenotype: decreased protein localization to interphase microtubule
Species: Schizosaccharomyces pombe
Database: PomBase single-locus phenotype annotations
Description: A cell phenotype observed in the vegetative growth phase of the life cycle in which the localization of a protein to a cytoplasmic microtubule is decreased during interphase of the mitotic cell cycle.
Identifier: FYPO:0006182
Synonyms: decreased protein localisation to cytoplasmic microtubule during mitotic interphase; decreased protein localisation to interphase microtubule; decreased protein localization to cytoplasmic microtubule during interphase during vegetative growth; decreased protein localization to cytoplasmic microtubule during interphase of mitotic cell cycle; decreased protein localization to cytoplasmic microtubule during mitotic interphase; decreased protein localization to interphase cytoplasmic microtubule
Parent terms: is a decreased protein localization to microtubule cytoskeleton during vegetative growth
Child terms with annotated genes: decreased protein localization to interphase microtubule bundle overlap (1)

Genes whose perturbation gives this phenotype (3):
- alp7 (kinetochore-associated protein Alp7): alp7-L461A (amino_acid_mutation, Not assayed or wild type, microscopy) PMID:19696784
- mto1 (gamma tubulin complex linker Mto1): mto1delta (deletion, microscopy) PMID:30427751
- rsp1 (random septum position protein, DNAJ domain protein Rsp1): rsp1delta (deletion, microscopy) PMID:30427751; rsp1-(1-486) (partial_amino_acid_deletion, Not assayed or wild type, microscopy) PMID:30427751
